Disease: hereditary sensory and autonomic neuropathy type 1
Species: Caenorhabditis elegans
Database: Alliance of Genome Resources disease annotations
Description: A hereditary sensory and autonomic neuropathy characterized by slowly progressing, prominent, predominantly distal sensory loss and autonomic disturbances with juvenile or adult onset and autosomal dominant inheritance.
Identifier: DOID:0070162
Synonyms: hereditary sensory and autonomic neuropathy type I; hereditary sensory neuropathy type 1; hereditary sensory neuropathy type I; HSAN1; HSN1
Parent terms: is a hereditary sensory and autonomic neuropathy; is a autosomal dominant disease
Child terms with annotated genes: hereditary sensory and autonomic neuropathy type 1A (1); hereditary sensory neuropathy type 1F (1); hereditary sensory neuropathy type 1D (1); hereditary sensory and autonomic neuropathy type 1C (2)
Evidence codes: IEA electronic annotation

Associated genes (3):
- sptl-1 (Serine palmitoyltransferase 1): implicated via orthology, IEA based on Spt-I (Dme)
- sptl-2 (Serine palmitoyltransferase 2): implicated via orthology, IEA based on lace (Dme)
- sptl-3 (Serine palmitoyltransferase 3): implicated via orthology, IEA based on lace (Dme)

Further genes annotated to more specific terms (1):
- atln-1 (GB1/RHD3-type G domain-containing protein)
